ZBTB38 (Homo sapiens): relations recorded in curated interaction databases

ZBTB38 interacts with AKAP8L (BioGRID) [PMID 29490077]; ALX1 (BioGRID) [PMID 29490077]; ANLN (BioGRID) [PMID 29490077]; API5 (BioGRID) [PMID 29490077]; ARID5B (BioGRID) [PMID 29490077]; BAG2 (BioGRID) [PMID 29490077]; BAG3 (BioGRID) [PMID 29490077]; BAG4 (BioGRID) [PMID 29490077]; BAG6 (BioGRID) [PMID 29490077]; BUB3 (BioGRID) [PMID 29490077]; C16orf87 (BioGRID) [PMID 29490077]; CARF (IntAct) [PMID 32814053]; CBFA2T3 (BioGRID) [PMID 23251453]; CCAR2 (BioGRID) [PMID 29490077]; CCDC136 (IntAct/BioGRID) [PMID 25416956]; CCL1 (IntAct) [PMID 33179750]; CCT3 (BioGRID) [PMID 29490077]; CCT5 (BioGRID) [PMID 29490077]; CDC73 (BioGRID) [PMID 29490077]; CDKN2A (BioGRID) [PMID 29490077]; CHTF18 (BioGRID) [PMID 29490077]; CXCR6 (BioGRID) [PMID 26186194, 28514442]; DDB1 (BioGRID) [PMID 29490077]; DDX18 (BioGRID) [PMID 26186194]; DDX24 (BioGRID) [PMID 26186194, 29490077].
ZBTB38 interacts with DDX39A (BioGRID) [PMID 29490077]; DHX36 (IntAct/BioGRID) [PMID 26186194, 28514442, 33961781]; DNAJA1 (BioGRID) [PMID 29490077]; DNAJB4 (BioGRID) [PMID 29490077]; DNM2 (IntAct) [PMID 32814053]; EHMT2 (IntAct/BioGRID) [PMID 25416956]; EIF5B (IntAct/BioGRID) [PMID 26186194, 28514442]; ELAVL2 (BioGRID) [PMID 26186194]; EPHA1 (IntAct) [PMID 31413325]; ERCC6 (BioGRID) [PMID 31722399]; FBL (BioGRID) [PMID 29490077]; FMR1 (IntAct) [PMID 31413325]; FOXF1 (BioGRID) [PMID 29490077]; FSD2 (IntAct/BioGRID) [PMID 25416956]; FXR1 (BioGRID) [PMID 29490077]; GTF3C1 (BioGRID) [PMID 29490077]; GTF3C2 (BioGRID) [PMID 29490077]; GYS1 (BioGRID) [PMID 29490077]; H2AC21 (IntAct/BioGRID) [PMID 26186194, 28514442]; HCFC1 (BioGRID) [PMID 29490077]; HLTF (BioGRID) [PMID 29490077]; HSPBP1 (BioGRID) [PMID 29490077]; IPO7 (IntAct/BioGRID) [PMID 26186194, 28514442, 29490077, 33961781]; IPO8 (BioGRID) [PMID 29490077]; IQGAP1 (BioGRID) [PMID 29490077].
ZBTB38 interacts with KCNJ6 (IntAct) [PMID 35914814]; KIF20A (BioGRID) [PMID 29490077]; KLF16 (BioGRID) [PMID 29490077]; KRT40 (IntAct/BioGRID) [PMID 25416956]; KRTAP10-7 (IntAct/BioGRID) [PMID 25416956]; KRTAP10-9 (IntAct/BioGRID) [PMID 25416956]; LRR1 (IntAct/BioGRID) [PMID 26186194, 28514442, 33961781]; LUC7L3 (BioGRID) [PMID 29490077]; LZTS2 (IntAct/BioGRID) [PMID 25416956]; MAGED2 (BioGRID) [PMID 29490077]; MAP7 (BioGRID) [PMID 29490077]; MCM3 (BioGRID) [PMID 29490077]; MCM4 (BioGRID) [PMID 29490077]; MCM5 (BioGRID) [PMID 29490077]; MGA (BioGRID) [PMID 29490077]; MIER1 (BioGRID) [PMID 29490077]; MRPS35 (IntAct/BioGRID) [PMID 26186194, 28514442]; MRPS5 (BioGRID) [PMID 26186194]; MSH2 (BioGRID) [PMID 29490077]; MSH6 (BioGRID) [PMID 29490077]; MTUS2 (IntAct/BioGRID) [PMID 25416956]; MYBBP1A (BioGRID) [PMID 26186194]; MYBPH (IntAct/BioGRID) [PMID 23414517]; MYCBP (BioGRID) [PMID 29490077]; NACC1 (BioGRID) [PMID 29490077].
ZBTB38 interacts with NDRG1 (BioGRID) [PMID 29490077]; NEMF (IntAct/BioGRID) [PMID 26186194, 28514442]; NFIC (BioGRID) [PMID 29490077]; NOC2L (BioGRID) [PMID 26186194]; NSD3 (BioGRID) [PMID 29490077]; NTPCR (BioGRID) [PMID 29490077]; OGT (BioGRID) [PMID 29490077]; PCNA (BioGRID) [PMID 29490077]; PDE4DIP (IntAct/BioGRID) [PMID 25416956]; PDLIM5 (BioGRID) [PMID 29490077]; PELO (BioGRID) [PMID 29490077]; PFKP (BioGRID) [PMID 29490077]; PKP3 (BioGRID) [PMID 29490077]; POP1 (BioGRID) [PMID 26186194]; PPIG (BioGRID) [PMID 29490077]; PPP1CA (IntAct/BioGRID) [PMID 19389623]; PPP2R2A (BioGRID) [PMID 29490077]; PPP6R3 (BioGRID) [PMID 29490077]; PSMC3 (BioGRID) [PMID 29490077]; PTCD3 (BioGRID) [PMID 26186194]; PWP2 (BioGRID) [PMID 29490077]; RALBP1 (IntAct/BioGRID) [PMID 25416956]; RBBP4 (BioGRID) [PMID 29490077]; RBBP6 (BioGRID) [PMID 18851979, 24726359]; RBBP7 (BioGRID) [PMID 29490077].
ZBTB38 interacts with RBM39 (BioGRID) [PMID 29490077]; RCC2 (BioGRID) [PMID 29490077]; RFC3 (BioGRID) [PMID 29490077]; RFC4 (BioGRID) [PMID 29490077]; RFC5 (BioGRID) [PMID 29490077]; RING1 (BioGRID) [PMID 29490077]; RPL15 (BioGRID) [PMID 26186194]; RPL26L1 (IntAct/BioGRID) [PMID 26186194, 28514442, 33961781]; RPL29 (BioGRID) [PMID 29490077]; RPS27 (BioGRID) [PMID 29490077]; RPS3A (IntAct/BioGRID) [PMID 28514442]; RPS5 (BioGRID) [PMID 29490077]; RSBN1 (BioGRID) [PMID 26186194]; RSBN1L (BioGRID) [PMID 26186194]; RSPH1 (IntAct) [PMID 35914814]; RUVBL2 (BioGRID) [PMID 29490077]; SART1 (BioGRID) [PMID 29490077]; SDAD1 (IntAct/BioGRID) [PMID 26186194, 28514442]; SEC16A (BioGRID) [PMID 29490077]; SIRT1 (IntAct/BioGRID) [PMID 26186194, 28514442, 33961781]; SNRPD2 (BioGRID) [PMID 29490077]; SPTY2D1 (BioGRID) [PMID 26186194]; SRPK1 (BioGRID) [PMID 26186194]; SRRT (BioGRID) [PMID 29490077]; STAU1 (BioGRID) [PMID 26186194].
ZBTB38 interacts with STUB1 (BioGRID) [PMID 29490077]; TCERG1 (BioGRID) [PMID 29490077]; TCOF1 (BioGRID) [PMID 26186194]; TK1 (BioGRID) [PMID 29490077]; TNPO1 (BioGRID) [PMID 29490077]; TOP2A (BioGRID) [PMID 29490077]; TPP1 (IntAct) [PMID 32814053]; TRAPPC2 (IntAct/BioGRID) [PMID 23414517]; TRAPPC2B (BioGRID) [PMID 23414517]; TRIM26 (IntAct/BioGRID) [PMID 26186194, 28514442, 33961781]; TRIM29 (BioGRID) [PMID 29490077]; TRIM41 (IntAct/BioGRID) [PMID 25416956]; TSGA10 (IntAct/BioGRID) [PMID 25416956]; UBR5 (BioGRID) [PMID 29490077]; USP7 (BioGRID) [PMID 29490077]; USP9X (BioGRID) [PMID 29490077]; VIRMA (BioGRID) [PMID 29507755]; WAC (BioGRID) [PMID 29490077]; WRNIP1 (BioGRID) [PMID 29490077]; XRCC5 (BioGRID) [PMID 29490077]; XRCC6 (BioGRID) [PMID 29490077]; YTHDC2 (IntAct/BioGRID) [PMID 26186194, 28514442, 33961781]; YWHAQ (BioGRID) [PMID 29490077]; ZCCHC17 (IntAct/BioGRID) [PMID 26186194, 28514442]; ZMYND11 (IntAct) [PMID 35044719].
ZBTB38 interacts with ZNF281 (BioGRID) [PMID 29490077]; ZNF689 (IntAct/BioGRID) [PMID 26186194, 28514442, 33961781].